eye photoreceptor cell development
Drosophila melanogaster, Gene Ontology annotations

Development of a photoreceptor, a sensory cell in the eye that reacts to the presence of light. They usually contain a pigment that undergoes a chemical change when light is absorbed, thus stimulating a nerve.

Identifier: GO:0042462
Parent terms: is a photoreceptor cell development; part of eye photoreceptor cell differentiation
Child terms with annotated genes: compound eye photoreceptor development (85)
Aspect: biological process
Evidence codes: IMP mutant phenotype; TAS traceable author statement

Genes annotated directly (3):
- yrt (yurt): involved in, IMP PMID:16950127
- rg (rugose): involved in, IMP PMID:12072466
- Moe (Moesin): involved in, TAS PMID:15183186

Further genes annotated to more specific terms (84):
tutl, p47, lola, crb, prom, pyd, Mob2, capt, Doa, PIG-S, rau, ttk, Mer, PQBP1, eya, grh, vimar, Smyd4-2, didum, ninaG, Atx2, mbl, Rich, Rab6, DCTN1-p150,
Liprin-alpha, Synd, Pez, Delta, fry, Dab, boss, Raf, dysc, PIG-V, Smyd4-3, Vps4, RhoGAP100F, stan, PIG-C, jeb, EMC3, Smyd4-4, Pph13, SP2353, sav, Alk, tsr, lz, rno,
kibra, oc, eys, Lis-1, chp, bdl, Cam, dac, ninaE, Smyd4-1, Nrk, Ire1, Ten-m, CadN2, wts, Lar, Pten, Sec6, msk, tau, Syn2, Rip11, Amph, CadN, Su(dx),
yki, Rab11, sens, Rac1, klar, GAA1, Slik, seq, rumi
